Relations of Saccharomyces cerevisiae RRP12 in curated interaction databases, through Pathway Commons

RRP12 interacts with AAR2 (IntAct) [PMID 16429126]; ACO1 (IntAct) [PMID 16554755]; BAT2 (IntAct) [PMID 16554755]; BMS1 (IntAct/BioGRID) [PMID 16429126, 21724601]; ELA1 (IntAct/BioGRID) [PMID 11805837]; EMG1 (IntAct) [PMID 16429126]; ENO2 (IntAct) [PMID 16429126]; ESF1 (IntAct) [PMID 16429126]; FAS1 (IntAct) [PMID 16429126]; GAR1 (IntAct/BioGRID) [PMID 11805826, 16429126]; GBP2 (IntAct) [PMID 16429126]; HAS1 (IntAct) [PMID 16429126]; IMP3 (IntAct) [PMID 16429126]; IMP4 (IntAct) [PMID 16429126]; KNS1 (IntAct/BioGRID) [PMID 20489023]; KRI1 (IntAct/BioGRID) [PMID 16429126]; KRR1 (IntAct/BioGRID) [PMID 12150911, 16429126]; LSG1 (IntAct) [PMID 16429126]; LTV1 (IntAct/BioGRID) [PMID 16429126, 25474739]; MDN1 (IntAct) [PMID 16429126]; MRPL10 (IntAct) [PMID 16429126]; MRPL15 (IntAct) [PMID 16429126]; MRPL16 (IntAct) [PMID 16429126]; MRPL20 (IntAct) [PMID 16429126]; MRPL22 (IntAct) [PMID 16429126].
RRP12 interacts with MRPL23 (IntAct) [PMID 16429126]; MRPL28 (IntAct) [PMID 16429126]; MRPL35 (IntAct) [PMID 16429126]; MRPL39 (IntAct) [PMID 16429126]; MRPL51 (IntAct) [PMID 16429126]; MRT4 (IntAct) [PMID 16429126]; NIP7 (IntAct) [PMID 16429126]; NMD3 (IntAct) [PMID 16429126]; NOB1 (IntAct/BioGRID) [PMID 16429126, 21482668]; NOC4 (IntAct/BioGRID) [PMID 12150911, 16429126, 28244370, 29361028]; NOP14 (IntAct/BioGRID) [PMID 12150911, 16429126]; NOP2 (IntAct) [PMID 16429126]; NOP53 (IntAct/BioGRID) [PMID 25877921]; NOP56 (IntAct) [PMID 16429126]; NOP58 (IntAct/BioGRID) [PMID 12150911, 16429126, 21558325]; NOP9 (BioGRID) [PMID 17956976]; NSA2 (IntAct/BioGRID) [PMID 16429126, 25877921]; PAB1 (BioGRID) [PMID 22836166]; PGK1 (IntAct) [PMID 16429126]; PNO1 (IntAct/BioGRID) [PMID 16429126, 25474739]; PTK2 (IntAct/BioGRID) [PMID 20489023]; PWP1 (IntAct/BioGRID) [PMID 16429126]; PWP2 (IntAct/BioGRID) [PMID 12150911, 16429126, 25474739]; RCL1 (IntAct) [PMID 16429126]; RGP1 (IntAct) [PMID 16429126].
RRP12 interacts with RIC1 (IntAct) [PMID 16429126]; RNR2 (BioGRID) [PMID 21482668]; RPF1 (IntAct) [PMID 16429126]; RPF2 (IntAct/BioGRID) [PMID 16429126, 28115637]; RPL13A (IntAct) [PMID 16429126]; RPL18A (IntAct) [PMID 16429126]; RPL23A (IntAct) [PMID 16429126]; RPL27A (IntAct/BioGRID) [PMID 16429126]; RPL28 (IntAct/BioGRID) [PMID 16429126]; RPL3 (IntAct/BioGRID) [PMID 16429126]; RPL30 (IntAct) [PMID 16429126]; RPL35A (IntAct) [PMID 16429126]; RPL36A (IntAct) [PMID 16429126]; RPL38 (IntAct) [PMID 16429126]; RPL5 (IntAct/BioGRID) [PMID 16429126]; RPL7A (IntAct) [PMID 16429126]; RPS13 (IntAct) [PMID 16429126]; RPS17A (IntAct/BioGRID) [PMID 16429126]; RPS17B (IntAct) [PMID 16429126]; RPS20 (IntAct) [PMID 16429126]; RPS3 (IntAct) [PMID 16429126]; RPS5 (IntAct) [PMID 16429126]; RRP1 (IntAct) [PMID 16429126]; RRP9 (IntAct) [PMID 16429126]; SEN1 (IntAct) [PMID 18342605].
RRP12 interacts with SHQ1 (IntAct) [PMID 16429126]; SSA1 (IntAct/BioGRID) [PMID 19536198]; SSA2 (IntAct/BioGRID) [PMID 16429126, 19536198]; TPS2 (IntAct) [PMID 16429126]; TSR1 (IntAct/BioGRID) [PMID 11805826, 12628929, 16429126, 21482668, 25474739]; TYW1 (IntAct) [PMID 16429126]; UTP15 (IntAct/BioGRID) [PMID 12150911, 16429126]; UTP18 (IntAct) [PMID 16429126]; UTP20 (IntAct/BioGRID) [PMID 16429126, 21482668]; UTP4 (IntAct/BioGRID) [PMID 16429126, 21482668]; UTP6 (IntAct) [PMID 16429126]; XRN1 (IntAct) [PMID 16429126].